Organism: Homo sapiens
Source: miEAA, NPInter mature

microRNAs (4):
- hsa-miR-500b-5p
- hsa-miR-670-5p
- hsa-miR-362-5p
- hsa-miR-520f-3p

microRNA set: CCDC18
